enhanced spatial learning
Mus musculus, Mouse Genome Informatics, Mammalian Phenotype annotations of single-gene genotypes

enhanced ability to ascertain or acquire spatial location information in order to improve navigation or other behavior using such location cues

Identifier: MP:0012306
Parent terms: is a abnormal spatial learning; is a enhanced learning

Genes whose perturbation gives this phenotype (11):
- Ank2 (ankyrin 2, brain): Ank2<em1Bnt>/Ank2<em1Bnt> PMID:31285321; Ank2<em1Bnt>/Ank2<+> PMID:31285321; Ank2<tm1Bnt>/Ank2<tm1Bnt> PMID:31285321
- C3 (complement component 3): C3<tm1Crr>/C3<tm1Crr> PMID:26400934
- Chrnb2 (cholinergic receptor nicotinic beta 2 subunit): Chrnb2<tm1Jpc>/Chrnb2<tm1Jpc> PMID:12876201
- Ecrg4 (ECRG4 augurin precursor): Ecrg4<tm1.1Toko>/Ecrg4<tm1.1Toko> PMID:30745428
- Folh1 (folate hydrolase 1): Folh1<tm2Nle>/Folh1<tm2Nle> PMID:25872793; Folh1<em2Smoc>/Folh1<em2Smoc> PMID:37349952
- Gpr88 (G-protein coupled receptor 88): Gpr88<tm1.2Ics>/Gpr88<tm1.2Ics> PMID:26188600
- Lpar5 (lysophosphatidic acid receptor 5): Lpar5<tm1Zcv>/Lpar5<tm1Zcv> PMID:23039190
- Lrfn2 (leucine rich repeat and fibronectin type III domain containing 2): Lrfn2<tm1.1Jaru>/Lrfn2<tm1.1Jaru> PMID:28604739
- Mapt (microtubule-associated protein tau): Mapt<tm1(EGFP)Klt>/Mapt<tm1(EGFP)Klt> PMID:24913895
- Nlrp6 (NLR family, pyrin domain containing 6): Nlrp6<tm1Opaz>/Nlrp6<tm1Opaz> PMID:20923861
- Pdxp (pyridoxal (pyridoxine, vitamin B6) phosphatase): Pdxp<tm1.2Ango>/Pdxp<tm1.2Ango> PMID:30327125
